# resistance to chemicals: decreased (ethyl methanesulfonate)

Organism: Candida albicans SC5314
Source: Candida Genome Database phenotype annotations

Genes whose perturbation gives this phenotype (3):
- RAD52 (recombinase): null, homozygous diploid, classical genetics PMID:17965250
- RAD50 (MRX complex DNA-binding subunit): null, homozygous diploid, classical genetics PMID:17965250
- MRE11 (MRX complex nuclease subunit): null, homozygous diploid, classical genetics PMID:17965250

Parent terms: is a resistance to chemicals: decreased
